Transcription factor: SOX13 (SRY-box transcription factor 13)
Species: Homo sapiens
Database: TransmiR v3, ChIP-seq

Level 1: binding at a predicted promoter (190):
hsa-let-7c, hsa-let-7i, hsa-mir-101-2, hsa-mir-106b, hsa-mir-107, hsa-mir-11401, hsa-mir-1185-1, hsa-mir-1185-2, hsa-mir-1200, hsa-mir-12118, hsa-mir-12122, hsa-mir-12128, hsa-mir-12136, hsa-mir-1227, hsa-mir-122b, hsa-mir-1234, hsa-mir-124-3, hsa-mir-1243, hsa-mir-1244-3, hsa-mir-1256, hsa-mir-1258, hsa-mir-125b-2, hsa-mir-1271, hsa-mir-1284, hsa-mir-1293,
hsa-mir-1296, hsa-mir-1301, hsa-mir-1302-10, hsa-mir-1302-3, hsa-mir-1304, hsa-mir-146a, hsa-mir-150, hsa-mir-153-1, hsa-mir-153-2, hsa-mir-1538, hsa-mir-181a-2, hsa-mir-181b-2, hsa-mir-200a, hsa-mir-200b, hsa-mir-25, hsa-mir-26a-2, hsa-mir-26b, hsa-mir-29b-2, hsa-mir-29c, hsa-mir-3064, hsa-mir-30a, hsa-mir-3134, hsa-mir-3142, hsa-mir-3143, hsa-mir-3145,
hsa-mir-3148, hsa-mir-3150b, hsa-mir-3155a, hsa-mir-3159, hsa-mir-3180-4, hsa-mir-3193, hsa-mir-326, hsa-mir-3529, hsa-mir-3622b, hsa-mir-3646, hsa-mir-3649, hsa-mir-3664, hsa-mir-3666, hsa-mir-3679, hsa-mir-3680-2, hsa-mir-381, hsa-mir-3921, hsa-mir-3926-2, hsa-mir-3976, hsa-mir-429, hsa-mir-4304, hsa-mir-4309, hsa-mir-4317, hsa-mir-4429, hsa-mir-4437,
hsa-mir-4444-1, hsa-mir-4471, hsa-mir-4486, hsa-mir-4495, hsa-mir-4503, hsa-mir-4508, hsa-mir-4522, hsa-mir-4526, hsa-mir-455, hsa-mir-4633, hsa-mir-4644, hsa-mir-4648, hsa-mir-4658, hsa-mir-4659b, hsa-mir-4660, hsa-mir-4672, hsa-mir-4677, hsa-mir-4678, hsa-mir-4681, hsa-mir-4696, hsa-mir-4699, hsa-mir-4706, hsa-mir-4718, hsa-mir-4726, hsa-mir-4728,
hsa-mir-4729, hsa-mir-4733, hsa-mir-4734, hsa-mir-4761, hsa-mir-4785, hsa-mir-4793, hsa-mir-4796, hsa-mir-4802, hsa-mir-484, hsa-mir-486-1, hsa-mir-487b, hsa-mir-4999, hsa-mir-5004, hsa-mir-5047, hsa-mir-5093, hsa-mir-5186, hsa-mir-5187, hsa-mir-5190, hsa-mir-539, hsa-mir-544a, hsa-mir-548az, hsa-mir-548d-2, hsa-mir-548h-2, hsa-mir-548s, hsa-mir-548v,
hsa-mir-549a, hsa-mir-5589, hsa-mir-562, hsa-mir-563, hsa-mir-564, hsa-mir-568, hsa-mir-5690, hsa-mir-5696, hsa-mir-5702, hsa-mir-5707, hsa-mir-580, hsa-mir-582, hsa-mir-583, hsa-mir-589, hsa-mir-595, hsa-mir-603, hsa-mir-604, hsa-mir-606, hsa-mir-6073, hsa-mir-608, hsa-mir-616, hsa-mir-621, hsa-mir-6506, hsa-mir-6512, hsa-mir-6513,
hsa-mir-655, hsa-mir-661, hsa-mir-6715b, hsa-mir-6728, hsa-mir-6730, hsa-mir-6744, hsa-mir-6745, hsa-mir-6753, hsa-mir-676, hsa-mir-6772, hsa-mir-6773, hsa-mir-6775, hsa-mir-6787, hsa-mir-6789, hsa-mir-6814, hsa-mir-6823, hsa-mir-6842, hsa-mir-6853, hsa-mir-6859-2, hsa-mir-6867, hsa-mir-6868, hsa-mir-6872, hsa-mir-6883, hsa-mir-6886, hsa-mir-7-3,
hsa-mir-7107, hsa-mir-7161, hsa-mir-759, hsa-mir-7704, hsa-mir-7973-1, hsa-mir-8072, hsa-mir-8082, hsa-mir-885, hsa-mir-889, hsa-mir-93, hsa-mir-938, hsa-mir-9718, hsa-mir-9898, hsa-mir-9986, hsa-mir-99a

Level 2: binding at a promoter supported by high-throughput data (93):
hsa-mir-6803, hsa-mir-4506, hsa-mir-3163, hsa-mir-6861, hsa-mir-4453, hsa-mir-4720, hsa-mir-591, hsa-mir-378d-2, hsa-mir-21, hsa-mir-3181, hsa-mir-630, hsa-mir-552, hsa-mir-1303, hsa-mir-3128, hsa-mir-4448, hsa-mir-320a, hsa-mir-4774, hsa-mir-6515, hsa-mir-7111, hsa-mir-3140, hsa-mir-4512, hsa-mir-5009, hsa-mir-3144, hsa-mir-1236, hsa-mir-1289-1,
hsa-mir-4723, hsa-mir-6848, hsa-mir-4779, hsa-mir-194-2, hsa-mir-586, hsa-mir-647, hsa-mir-4438, hsa-mir-4646, hsa-mir-4727, hsa-mir-5001, hsa-mir-192, hsa-mir-3150a, hsa-mir-375, hsa-mir-544b, hsa-mir-6766, hsa-mir-4744, hsa-mir-30d, hsa-mir-5692b, hsa-mir-1253, hsa-mir-4422, hsa-mir-3662, hsa-mir-1244-1, hsa-mir-3115, hsa-mir-3917, hsa-mir-499a,
hsa-mir-558, hsa-mir-6125, hsa-mir-3146, hsa-mir-877, hsa-mir-4651, hsa-mir-6869, hsa-mir-6511b-2, hsa-mir-5094, hsa-mir-5000, hsa-mir-1539, hsa-mir-6859-3, hsa-mir-6802, hsa-mir-6759, hsa-mir-6816, hsa-mir-4457, hsa-mir-6849, hsa-mir-612, hsa-mir-1908, hsa-mir-6804, hsa-mir-5591, hsa-mir-4485, hsa-mir-5091, hsa-mir-6516, hsa-mir-3680-1, hsa-mir-1914,
hsa-mir-30b, hsa-mir-4451, hsa-mir-4435-2, hsa-mir-939, hsa-mir-6843, hsa-mir-6809, hsa-mir-208b, hsa-mir-584, hsa-mir-1278, hsa-mir-3189, hsa-mir-629, hsa-mir-1254-1, hsa-mir-4738, hsa-mir-762, hsa-mir-4721, hsa-mir-6827, hsa-mir-3651, hsa-mir-643
